# R-PIA

Organism: Homo sapiens
Source: Probes & Drugs

Targets (4):
- ADORA1 (adenosine A1 receptor): biochemical pActivity 7.8
- ADORA2A (adenosine A2a receptor): biochemical pActivity 5.59
- ADORA3 (adenosine A3 receptor): biochemical pActivity 6.49
- P2RY2 (purinergic receptor P2Y2): biochemical pActivity 7.48
